Gene set: Immunodeficiency with hyper IgM type 5
Species: Homo sapiens
Database: Enrichr library Rare Diseases AutoRIF ARCHS4 Predictions
Set type: genes associated with a disease
Resource: https://amp.pharm.mssm.edu/geneshot/

Genes (200):
ACAP1, ADAM8, ADCY7, ADGRE5, ADORA2A, ADPRH, AKNA, AOAH, APBB1IP, ARAP1, ARHGAP25, ARHGAP27, ARHGAP30, ARHGAP4, ARHGAP45, ARHGAP9, ARHGDIB, ARHGEF1, ARID5A, ARPC1B, ARRB2, B2M, BATF, BCL3, BTG1,
CARD11, CARMIL2, CASP4, CCDC88B, CCR5, CCR7, CD37, CD3E, CD48, CD53, CDC42SE1, CORO1A, CORO7, CSK, CYBA, CYBC1, CYTH1, CYTH4, CYTIP, DEF6, DENND1C, DENND2D, DHX58, DOCK2, DOK3,
DUSP2, EFHD2, EHD1, ELF4, EVI2B, FERMT3, FGR, FMNL1, FNBP1, GBP2, GMIP, GPR132, GPSM3, GRK2, HCK, HCLS1, HLA-A, HLA-B, HLA-C, HLA-DMB, HLA-DPB1, HLA-DQB1, HLA-DRB1, HLA-E, ICAM3,
IFI16, IFI35, IKZF1, IL10RA, IL16, IL21R, IL2RG, IL4R, INPP5D, IRF1, IRF5, IRF7, IRF9, ISG20, ITGAX, JAK3, KLF13, LAPTM5, LCP1, LCP2, LGALS9, LILRB1, LILRB2, LILRB3, LIMD2,
LITAF, LPXN, LSP1, LY75, LYN, MAN2B1, MAP4K1, MGAT1, MOB3A, MX2, MYO1G, MYO9B, NCF1, NCF1B, NCF1C, NCF2, NCKAP1L, NFKB1, NFKB2, NFKBIE, NINJ1, NLRC5, NOD2, NRROS, OAS1,
OAS2, OSCAR, P2RY10, P2RY8, PARP10, PARVG, PIK3AP1, PIK3CD, PIK3R5, PIK3R6, PILRA, PLCB2, PLEKHO1, PPM1M, PPP1R18, PRKCD, PSD4, PSTPIP1, PTK2B, PTPN6, PTPRC, RAC2, RASAL3, RASSF5, RELB,
RFTN1, RHOG, RIN3, RPS6KA1, RUNX3, SAMSN1, SASH3, SBNO2, SELPLG, SH3BP1, SHKBP1, SIPA1, SLAMF1, SLC15A3, SMAP2, SOCS1, SP110, SP140, SPI1, SQOR, STAT5A, STAT6, STX11, STXBP2, TAGAP,
TAP1, TBC1D10C, TCIRG1, TFEB, TGFB1, THEMIS2, TMC6, TMC8, TNFAIP8, TNFRSF14, TNFRSF1B, TNIP1, TRAF1, TRAF3IP3, TRIM22, TRIM25, TYK2, TYMP, UNC93B1, VASP, VAV1, WAS, WIPF1, XXBAC-BPG246D15.9, ZC3H12A
